cytokinin receptor activity
Arabidopsis thaliana, Gene Ontology annotations

Combining with a cytokinin and transmitting the signal from one side of the membrane to the other to initiate a change in cell activity.

Identifier: GO:0009884
Parent terms: is a transmembrane signaling receptor activity
Child terms with annotated genes: transmembrane histidine kinase cytokinin receptor activity (1)
Aspect: molecular function
Evidence codes: IDA direct assay; IEA electronic annotation; TAS traceable author statement

Genes annotated directly (3):
- HK2 (histidine kinase 2): enables, TAS PMID:16361392; IEA
- HK3 (histidine kinase 3): enables, TAS PMID:15923327; TAS PMID:16361392; IEA
- WOL (CHASE domain containing histidine kinase protein): enables, TAS PMID:14503005; IDA PMID:16246292; TAS PMID:16361392; IEA
